# Cysteine

Organism: Homo sapiens
Source: Harmonizome dataset CTD Gene-Chemical Interactions
Set type: chemical
Association: gene-chemical associations by manual literature curation
Measurement: association by literature curation

A sulfur-containing amino acid that is propanoic acid with an amino group at position 2 and a sulfanyl group at position 3. (Chemical Entities of Biological Interest Ontology, CHEBI_15356)

Genes (40):
- ABCC2 (ATP binding cassette subfamily C member 2)
- ACTA2 (actin alpha 2, smooth muscle)
- ADORA1 (adenosine A1 receptor)
- AKT1 (AKT serine/threonine kinase 1)
- CAT (catalase)
- CBS (cystathionine beta-synthase)
- CCND1 (cyclin D1)
- CD86 (CD86 molecule)
- CDKN1B (cyclin dependent kinase inhibitor 1B)
- CTH (cystathionine gamma-lyase)
- CYGB (cytoglobin)
- CYP1A1 (cytochrome P450 family 1 subfamily A member 1)
- EIF4EBP1 (eukaryotic translation initiation factor 4E binding protein 1)
- GCLC (glutamate-cysteine ligase catalytic subunit)
- GSTA3 (glutathione S-transferase alpha 3)
- GSTP1 (glutathione S-transferase pi 1)
- HTN3 (histatin 3)
- KYAT1 (kynurenine aminotransferase 1)
- MAPK1 (mitogen-activated protein kinase 1)
- MAPK14 (mitogen-activated protein kinase 14)
- MAPK3 (mitogen-activated protein kinase 3)
- MAPK8 (mitogen-activated protein kinase 8)
- MAPK9 (mitogen-activated protein kinase 9)
- MMP2 (matrix metallopeptidase 2)
- NFKBIA (NFKB inhibitor alpha)
- NFKBIB (NFKB inhibitor beta)
- PCNA (proliferating cell nuclear antigen)
- PDGFB (platelet derived growth factor subunit B)
- PDGFRB (platelet derived growth factor receptor beta)
- RB1 (RB transcriptional corepressor 1)
- RELA (RELA proto-oncogene, NF-kB subunit)
- RET (ret proto-oncogene)
- SLC22A4 (solute carrier family 22 member 4)
- SLC25A20 (solute carrier family 25 member 20)
- SLC2A1 (solute carrier family 2 member 1)
- SLC3A1 (solute carrier family 3 member 1)
- SLC6A19 (solute carrier family 6 member 19)
- TGFBR2 (transforming growth factor beta receptor 2)
- TNF (tumor necrosis factor)
- TXNRD1 (thioredoxin reductase 1)

Link: http://ctdbase.org/detail.go?type=chem&acc=D003545
